Fatty Liver
Homo sapiens, Harmonizome dataset DisGeNET Gene-Disease Associations

Inflammation of the liver related to lipid accumulation in fatty liver.. Lipid infiltration of the hepatic parenchymal cells resulting in a yellow-colored liver. The abnormal lipid accumulation is usually in the form of TRIGLYCERIDES, either as a single large droplet or multiple small droplets. Fatty liver is caused by an imbalance in the metabolism of FATTY ACIDS. (Experimental Factor Ontology, EFO_0003934)

Link: https://www.disgenet.org/browser/0/1/0/C0015695
Set type: disease
Association: gene-disease associations curated from genetic association studies
Measurement: genetic association by data aggregation from genome-wide association and other genetic association studies

Genes (820):
ABCA1, ABCC2, ABCC3, ABCD1, ABCG5, ABCG8, ABHD5, ACACA, ACACB, ACAD9, ACADL, ACADM, ACADVL, ACE2, ACKR3, ACLY, ACOT13, ACOX1, ACSS2, ACVR2B, ADAM17, ADAMTS13, ADH1B, ADIPOQ, ADIPOR1,
ADIPOR2, ADK, ADRA1A, ADRA2B, ADRB2, ADRB3, AFP, AGGF1, AGPAT1, AGPAT2, AGT, AGTR1, AHCY, AHR, AHSG, AIRE, AKR1B1, AKT1, AKT2, ALB, ALDH2, ALDOB, ALMS1, ALOX12, ALOX5,
ALOXE3, AMPD1, AMPD2, ANGPT1, ANGPTL3, ANGPTL4, ANGPTL8, ANPEP, ANXA6, AOX1, APCDD1, APLN, APOA1, APOB, APOC1, APOC3, APOC4, APOD, APOE, APOM, APRT, AQP7, AQP9, ARID1A, ARID4B,
ARR3, ASPG, ASS1, ATF3, ATF4, ATG3, ATG7, ATN1, ATP5IF1, ATP6AP1, ATP7B, AVP, BAMBI, BCAP31, BCL2A1, BCS1L, BDNF, BECN1, BGLAP, BHLHE40, BHMT, BID, BIRC3, BLVRA, BMAL1,
BMP4, BNIP3, BRD1, BRD4, BRS3, BSCL2, C1QTNF5, CA3, CAP1, CAPN2, CARD6, CASP3, CASP8, CASR, CAT, CAV1, CAVIN1, CBS, CCAR2, CCDC80, CCHCR1, CCL2, CCL4, CCL4L1, CCL4L2,
CCL5, CCN4, CCND1, CCR2, CCR7, CD14, CD163, CD2AP, CD36, CD40, CD40LG, CD44, CD5L, CD68, CD69, CDK4, CDKN2A, CDKN2B, CEACAM1, CEBPA, CEBPB, CELF1, CEP19, CERS1, CERS2,
CERS6, CES1, CES2, CETP, CFB, CFLAR, CHKA, CHPT1, CHUK, CIDEC, CKAP4, CLOCK, CLPB, CLTC, CMA1, CMAS, CMKLR1, CNBP, CNDP2, CNR1, CNTF, COL3A1, COX15, CP, CPS1,
CPT1A, CPT1B, CPT2, CREB3, CREBZF, CREG1, CRIPTO3, CRP, CRTC1, CRTC2, CS, CSF3, CTDSP2, CTF1, CTNNB1, CTSB, CTSD, CWF19L1, CXADR, CXCL1, CXCL10, CXCL16, CXCL8, CXCR2, CXCR6,
CYBB, CYCS, CYP17A1, CYP19A1, CYP1B1, CYP2E1, CYP3A4, CYP4F3, CYP7A1, CYP7B1, CYP8B1, DAPK3, DBP, DCTN4, DDAH1, DDIT3, DDOST, DECR1, DEPTOR, DGAT1, DGAT2, DGUOK, DHDDS, DHRS7, DLL4,
DNASE2, DNMT1, DPP4, DUSP12, DUSP26, E2F1, EBP, EDNRA, EGFR, EGLN1, EGR1, EHMT1, EIF2AK3, EIF2AK4, EIF2B5, EIF2S1, ELANE, ELOVL5, ENO2, ENPP1, ENTPD1, EPAS1, EPO, ERFE, ERLIN1,
ERN1, ESR1, ESRRA, ETFA, ETFB, ETFDH, F2, F2R, FABP1, FABP5, FADS2, FAM3B, FAM3C, FANK1, FARSB, FAS, FASN, FAT1, FBL, FBP1, FBXO3, FERMT2, FETUB, FFAR1, FFAR4,
FGF19, FGF21, FGF23, FGL1, FIS1, FLII, FLT1, FN1, FNDC5, FOS, FOXA1, FOXA2, FOXO1, FOXO3, FPR1, FSTL3, FTO, FUNDC2, FZD7, G0S2, G6PC1, G6PD, GAB2, GABPA, GABRD,
GC, GCG, GCK, GCKR, GDF1, GDNF, GFER, GGH, GGT1, GGTLC1, GGTLC3, GH1, GHRL, GHSR, GIP, GIPR, GLP1R, GLP2R, GLRX, GLUL, GNA12, GNMT, GOLM1, GOT2, GPAM,
GPBAR1, GPD1, GPD1L, GPR119, GPR35, GPR42, GPT, GPX1, GPX4, GTF2H1, GZMB, H6PD, HACD1, HADH, HADHA, HADHB, HAMP, HAS3, HAVCR1, HDAC1, HDAC3, HDAC5, HFE, HGF, HHEX,
HIF1A, HM13, HMGB1, HMOX1, HNF1A, HNF1B, HNF4A, HNRNPA1, HNRNPA2B1, HOXD13, HPSE, HSD11B1, HSD17B13, HSD17B4, HSF1, HSPA12A, HSPA1A, HSPA1B, HSPA5, HTR2A, ICAM1, IDH2, IFNA1, IFNA13, IFNA2,
IFNB1, IFNG, IFNL3, IGF1, IGF2, IGF2BP2, IGFBP1, IGFBP2, IGFBP7, IGLL1, IKBKB, IKBKG, IL10, IL13RA2, IL15, IL17A, IL18, IL1A, IL1B, IL25, IL32, IL33, IL6, IL6ST, IMMP2L,
INS, INSIG1, INSR, INTU, IP6K1, IQGAP2, IRF2BP2, IRF3, IRF6, IRGM, IRS1, IRS2, ITGA1, ITGB2, ITPR2, JAK2, JAZF1, KCNAB2, KDM4B, KDM5D, KDR, KEAP1, KHDRBS1, KHK, KLF15,
KLF6, KMT2B, KMT2D, KRT18, LALBA, LAMP1, LAPTM4B, LARS1, LBP, LCN2, LCOR, LDLR, LDLRAP1, LECT2, LEF1, LEP, LEPR, LGALS3, LIM2, LIPA, LIPE, LMNA, LMNB2, LNPEP, LOC102724197,
LOC102724560, LPAR2, LPIN1, LPL, LRP1, LRP6, LRPPRC, LTF, LYPLAL1, LYRM4, MAP2K1, MAP2K7, MAP3K5, MAP3K7, MAP3K8, MAPK14, MAPK8, MARS1, MAS1, MAT1A, MBD2, MBOAT7, MBTPS1, MC4R, MCAT,
MCHR1, MCL1, MCTS1, MEN1, MET, MFAP1, MFN2, MFRP, MGLL, MID1IP1, MIOX, MLKL, MLXIPL, MLYCD, MMP9, MOGAT1, MPST, MRPS7, MSRA, MSTN, MT-CO2, MT-ND3, MT1B, MTG1, MTHFR,
MTOR, MTRR, MTTP, MUC1, MYC, MYDGF, MYOM2, NADK2, NAMPT, NCAN, NCK2, NCOA3, NEIL1, NES, NFE2L2, NFKB1, NLRP2, NLRP3, NLRX1, NMRK1, NNMT, NOCT, NOS1, NOS1AP, NOS2,
NOTCH1, NPC1, NPC1L1, NPPC, NQO1, NR0B2, NR1D1, NR1H3, NR1H4, NR1I2, NR1I3, NR2C2, NR2E1, NR3C1, NR3C2, NR4A1, NR4A2, NREP, NRG4, NRIP1, NSMCE2, NTS, NUCB2, NUDT11, NUP62,
NUS1, OCLN, OGT, OPA1, OPCML, OR10J5, OTC, P2RX7, P2RY2, PAEP, PAQR3, PAQR7, PARP1, PCK1, PCK2, PCSK9, PDC, PDK4, PDZK1, PEMT, PEX1, PGM1, PGRMC1, PHKA2, PHKG2,
PHLPP2, PIF1, PIK3CA, PIK3CB, PIK3CD, PIK3CG, PIK3R3, PIN1, PINK1, PKM, PKNOX1, PLAU, PLEKHO1, PLG, PLIN1, PLIN2, PLIN3, PLIN5, PLTP, PMM2, PNPLA2, PNPLA3, PNPLA6, POC1A, POLD1,
POLR3A, POMC, PON1, POSTN, PPARA, PPARD, PPARG, PPARGC1A, PPARGC1B, PPID, PPIF, PPM1K, PPP1R15A, PPP1R3B, PPP1R3G, PQBP1, PRDM16, PRKAA1, PRKAA2, PRKAB1, PRKAR1A, PRKD1, PRL, PRM3, PRMT3,
PRMT5, PRTN3, PSMA5, PSMD10, PSME3, PTBP1, PTEN, PTGS2, PTK2B, PTMA, PTN, PTPA, PTPN1, PTPN6, PTRH2, RAB40B, RABGEF1, RAP1A, RARA, RARRES1, RARRES2, RBL1, RBM38, RBP4, RELA,
REN, RENBP, REPIN1, RERE, RETN, RETSAT, RIPK3, RLN2, RMND1, ROCK1, RPE65, RTL1, RTRAF, S100A10, S100A16, S100A4, SAR1B, SARM1, SCD, SCP2, SDF2L1, SELE, SELENBP1, SERPINA1, SERPINA6,
SERPINB6, SERPINE1, SERPINF1, SESN3, SETD2, SETMAR, SFRP5, SGK1, SGMS2, SHBG, SIK1, SIK2, SIRT1, SIRT2, SIRT3, SIRT6, SIRT7, SKI, SLC13A5, SLC16A1, SLC16A11, SLC17A5, SLC1A2, SLC22A5, SLC22A8,
SLC25A13, SLC25A47, SLC27A4, SLC27A5, SLC2A2, SLC2A4, SLC3A2, SLC40A1, SLC4A1, SLC5A2, SLC7A11, SLC7A5, SMOC2, SMPD1, SMUG1, SMURF1, SNAI1, SNAP25, SNX10, SOAT2, SOCS3, SOD1, SOD2, SORBS1, SORT1,
SP1, SPG7, SPHK2, SPINK1, SPINT1, SPP1, SPPL3, SPX, SQSTM1, SRA1, SREBF1, SREBF2, SRI, SSTR4, ST14, ST8SIA4, STAM, STAR, STAT3, STC2, STEAP4, STK11, STK25, STS, SUGP1,
SULF1, SUOX, SYCP2, SYVN1, TAC1, TARS2, TBK1, TBL1X, TBL1XR1, TBL1Y, TCF7L2, TERF2IP, TF, TFAM, TFEB, TFF3, TFRC, TGFB1, THEM5, TIMP3, TIPARP, TLR3, TLR4, TM6SF2, TM7SF2,
TMBIM1, TNF, TNFRSF11B, TNFRSF1A, TNFSF14, TOLLIP, TP53, TP63, TPH1, TRAF3, TRAPPC11, TRIB1, TRIM13, TRPC4AP, TRPV1, TRPV4, TSN, TWIST2, TXN, TXNIP, UBE3A, UCP1, UCP2, UGCG, UGT2B4,
USP10, USP18, USP4, UVRAG, VAV3, VCP, VDAC1, VDR, VEGFA, VLDLR, VMA12, XBP1, XPR1, XRCC4, ZBTB20, ZFP36, ZGLP1, ZGPAT, ZMPSTE24, ZNF300
